regulation of postsynaptic cytosolic calcium ion concentration
Macaca mulatta, Gene Ontology annotations

Any process that regulates the concentration of calcium in the postsynaptic cytosol.

Identifier: GO:0099566
Synonyms: regulation of postsynaptic cytosolic calcium levels
Parent terms: is a regulation of cytosolic calcium ion concentration
Aspect: biological process
Evidence codes: IEA electronic annotation

Genes annotated directly (3):
- WNT5A (Wnt family member 5A): involved in, IEA
- GRID2IP (Grid2 interacting protein): involved in, IEA
- NDST1 (N-deacetylase and N-sulfotransferase 1): involved in, IEA
